ESCRT I complex
Xenopus tropicalis, Gene Ontology annotations

An endosomal sorting complex required for transport. It consists of the class E vacuolar protein sorting (Vps) proteins and interacts with ubiquitinated cargoes.

Identifier: GO:0000813
Parent terms: is a ESCRT complex; is a membrane protein complex; part of endosome membrane
Aspect: cellular component
Evidence codes: IBA biological aspect of ancestor; IEA electronic annotation

Genes annotated directly (1):
- tsg101 (tumor susceptibility 101): part of, IBA

Genes annotated directly: part of, IEA; IBA (7):
vps37d, vps37b, vps37a, vps28, mvb12a, ubap1l, ubap1
